Curated Gene Ontology annotations of one organism
Evidence codes: ISS sequence or structural similarity

host cell membrane (cellular component, GO:0033644)
- III (Attachment protein G3P): located in, ISS

host cell plasma membrane (cellular component, GO:0020002)
- I (Gene 1 protein): located in, ISS
- IV (Virion export protein): located in, ISS

Organism: Lineavirus I22
